Organism: Homo sapiens
Source: Harmonizome dataset Klijn et al., Nat. Biotechnol., 2015 Cell Line Gene Expression Profiles
Set type: cell line
Association: gene-cell line associations by differential expression of gene across cell lines
Measurement: gene expression by RNA-seq

High expression (395):
PDGFA, ADAM32, TNPO1, COL7A1, LOC100506870, MIR3661, SLC36A1, RTL6, GLA, MUL1, SLC37A2, TLK1, SLC7A11, OSGIN1, ARL13A, NUDCD3, L3HYPDH, DAGLB, SLC7A11-AS1, URGCP, STK17A, WNT5B, AP3S1, SYT15, TRIM16L,
AMIGO2, DBNL, PDLIM7, MAP7D1, GNA12, MEGF6, ATG12, CRISPLD2, PTGR1, URGCP-MRPS24, NUDT1, TIGD6, TIPARP-AS1, MPZ, COL16A1, ZNRF2P1, PGRMC1, MRPS24, CFAP251, NLRC5, G6PD, MTCP1, INTS15, MAP3K14, C2CD2,
COL5A1, PPP2CA, AIMP2, SPDL1, C1QTNF3, CLMP, TTC4, MORF4L2, MBD3, NEIL3, ATP10D, SRXN1, GAS2L1, GPC1, P2RX6, MAD1L1, SACS, FTSJ1, ANLN, MCTS1, MROH7-TTC4, PSMG3, POLD2, MIR2277, SLC25A28,
GPR68, MAP7D3, TRIM16, LINC00174, RGMB, UBE2A, SPATA9, PPIF, ASAP1, FTX, FBXL18, RGMB-AS1, PDPR, DPH6-DT, STC2, GCLM, CYB561A3, TREX1, LOC100133286, MATCAP2, ELF4, AVEN, E2F7, CENPB, UNKL,
PSMC1, RADX, TUBGCP2, TIGD5, CD99L2, PSMA2, PPP1R13L, COL1A1, PORCN, RPP40, FLYWCH1, PFKP, EIF3B, RPL10, EOLA2, TMEM45A, MICALL2, MIR4745, HERPUD2, NAIF1, MAFK, POTEJ, BRAT1, SLC22A4, GADD45A,
NCLN, MSX1, FXYD5, KATNAL1, CCDC7, TNRC18, TMEM17, AP3B1, FASTKD4, CABYR, ASF1A, TKT, IRAK1, LY6K, ZNF699, SPC24, POTEI, JOSD2, SH3GL1, C9orf40, AGAP11, MRTFA, B4GALNT1, STEEP1, CMC4,
G3BP1, TMEM138, RNF216, CFAP53, LOC100652758, TUBA4A, ULK1, SLC9A6, PPIA, PABIR3, SPHK1, ALG14, NR3C1, DNAH2, GCLC, SLC25A46, PGD, AXL, TMEM115, AATF, STEAP3, RABEP2, CYCS, SLC6A6, ANKRD13C,
POLR1G, SQSTM1, CYTOR, KIAA0930, DCBLD1, SPOCK1, ARL4A, PTBP1, AKR1C3, COL5A3, MDGA1, MIR3655, CAGE1, GPR135, FBXL17, PTPN23, CBR1, LOC100130172, CSTF2, PITX1, SPECC1, FSTL3, DNAJB4, LRP12, GAS6,
WHAMMP1, CLTCL1, PFKFB4, HYAL1, COL6A2, NAV3, SYNJ2, PITRM1-AS1, YKT6, FBXO30, LOC100507033, ADAMTS6, MIR636, MGAT1, SNHG28, NRP1, PURB, RYR3, SLC12A8, GTF2F2, MIR4321, ETFB, C7orf25, KIF13A, FER,
RHOBTB3, HINT1, INTS1, ZFP36L1, AZIN2, MIR1281, NSUN3, EGR2, EMD, LGALS1, ZBTB47, MPLKIP, ARL4D, LOC100129781, LOC100288181, TICAM2, CFAP20DC, ADAMTS7, TRMT2B, LOC283922, CBLB, HECW2, KIF20A, RNASEH2A, ARB2A,
RUSC2, XRCC1, CENPI, PFDN1, HUS1, NDST1, GPR137, LOXL4, TBC1D9B, GFPT2, AKT1S1, NREP, HACD1, FHOD1, UBE2J2, AP2A1, ABCC2, JAZF1, DRAP1, FZD2, GINS3, POLE, FTL, FAM171A1, PXK,
DHX38, MAP3K14-AS1, PANX2, ZSWIM4, DISP1, LUZP1, HAUS7, CREB5, ABLIM3, AFAP1L2, TXNRD1, ZNF414, HMOX1, HNRNPA0, AP5Z1, ERCC2, CDC42EP1, TENT5B, KXD1, OGDH, FBF1, ELL2, ENOX2, FTH1, NF2,
CACNA1G, PITRM1, CYP1B1, TM4SF19, HYI, STX4, MRPL32, LINC01176, THBS1, GPR176, IL20RB, REX1BD, FBN1, FLNA, TIPARP, RHBDD3, TAGLN2, HAPSTR1, NEDD4, EPHX1, FEM1C, TPM4, CHRAC1, CDK13, BIN1,
ARPIN, AIFM2, TUBA1C, KEAP1, ABCC1, SNAPC1, RBM22, IKZF4, RAD51D, STPG1, GLIPR1, TXN, FAM219A, COL5A2, PGBD3, LOC145694, CUTC, TSKU, NIPAL3, FZR1, PRR5L, PANX1, TMEM185A, ERCC6, STARD13,
MN1, HHIPL2, ZMIZ2, LOC100507412, CD44, NR1D1, OPN3, LANCL2, CCDC80, SIL1, CBR3, ST3GAL3, ATOX1, LACTB, CTIF, ZSCAN31, HTATIP2, GALNT10, IDH3G, AMH, GBP1, SPOCD1, STARD3NL, PITPNM2, SCAF1,
TRIM41, CDC26, IK, PCYT1A, EMC3, FRMD6, KIFC3, TAF2, DDA1, RASA1, NXPE3, EFR3A, DMWD, VIPR1, RNF135, NQO1, FECH, FAM13B, ABI3BP, PIK3CD

Low expression (641):
ZNF527, KANSL1L, LOC728752, ZNF571, PFDN5, ZNF850, TPM3P9, ZNF195, RAD52, LCLAT1, CEPT1, ZNF443, ZFP14, SUMO1, ZNF816, ZNF566, PUM2, GDAP2, ZNF799, PPP1CB, SIKE1, SUPT7L, ZNF420, ZNF141, ZNF137P,
NAPSA, ZNF701, ZNF875, NOS3, ZNF136, ZNF14, COG5, ZNF675, TRIM33, RPE, SMPD5, ATG9B, MKLN1, EIPR1, UBN2, MRPL44, PDE7A, ZNF320, FASTKD2, LMBR1, PRDM12, ZNF761, ZNF709, ZNF107, BRAF,
NDUFA5, CAPZA2, ERP29, CCT6A3P, ZNF567, AMBRA1, ZNF813, TMEM41B, GTF3C2, ZNF92, ATAD2B, RDH14, ZNF33B, ITSN2, CRHR1, TRMT61B, NT5C1B-RDH14, HILPDA, ZNF611, NKRF, ATG13, RNF32, MADD, VIL1, ACP1,
ZNF876P, ZNF398, ARF2P, LOC654342, SLC4A1AP, ZNF786, HADHA, STXBP3, CUL3, GPN3, PUS7, YWHAEP1, ZNF563, ZNF277, LOC554249, ZNF525, ZNF664, ZNF664-FAM101A, ZNF600, CNOT4, DDX1, ZSCAN16, AGBL5, ZNF260, LINC02210, HADHB,
PARD6A, AAMP, NDUFS1, ZNF28, DRAM2, SMC6, BOLA1, FGF7P3, ZNF138, CDK5, ZNF430, ZNF888, ZNF607, RINT1, ZNF578, STX17-AS1, PREB, CBLL1, ZNF726, LUC7L2, TOP1, VPS54, CUL1, LINC00662, TAS2R5,
KHK, COPS7B, ZNF321P, COLEC11, CDH26, USP37, OSBPL9, SNORD67, PRMT6, ZNF468, GTF3C2-AS1, ZNF143, SRPK2, SNORA3B, ZNF816-ZNF321P, DLD, ZBED3-AS1, VKORC1L1, RSBN1, SF3B6, EFCAB10, ZNF585B, ZNF529, MTCH2, IQUB,
MANEAL, ZNF765, TEX14, ANKZF1, MGC16275, NOL10, CCDC121, ZNF800, LOC399815, MRS2, SPDYA, ZNF695, TAF7, DCP1B, CTC1, ABHD1, SNORA75, GRHL1, OST4, CYB5A, ZNF91, ABHD8, UPB1, TAF4, HS1BP3,
GCC1, ABCC11, LAMTOR5, ZNF573, H2BC18, ZNF441, ZNF670-ZNF695, DENND4C, ZNF808, ZNF44, MIR600, NUP160, LOC100129148, TOLLIP-DT, ZDHHC11B, ZNF439, PNKD, ZNF845, ZNF763, LSM14B, ATP6V1C2, ILKAP, SNORA3A, ASAH1, LOC441242,
BCAS2, GIGYF2, ZNF160, AMPD1, ARMCX6, CSDE1, ATRAID, MKRN1, ALOX12B, RANBP17, KLHDC10, THOC7, CIPC, IDH1, DRC1, ZNF433, SLC5A6, TMF1, MT-TN, MISO1, CYSTM1, TMEM167B, WARS2, LOC100130219, CGREF1,
PTPMT1, ZNF585A, C3orf49, INO80D, ARF5, FNBP4, ZNF83, NUP205, ZNF550, IFT54, SCD, CPSF3, ARID4A, LGALSL, DDX20, PDIA5, WEE1, PTOV1-AS1, TIMM10B, ZNF780B, PIKFYVE, DUS4L, NUP98, GPN1, YBX2,
LYG2, ATP5PB, CNOT9, FAM117B, MAD2L1BP, NDUFS3, SLC2A11, TMEM139, DYDC2, TIGD3, GALM, ATXN7, RPP30, CD4, PPP4R2, RC3H1, SBK1, ZNF273, CRY2, PECR, EIF2B4, ZNF253, C10orf95-AS1, ZNF69, BLTP3A,
SPAG17, BTBD1, CREB1, MRPS33, SCARB1, NT5C3B, EIF2AK3, ZNF383, WDR3, HELZ, WDR12, SHPK, NUDT14, ZNF425, RPAIN, SNAPC3, FAM131A, CPEB3, ARMCX3-AS1, TUBB1, TMEM74B, PLAGL2, LRRC56, GFPT1, KIRREL2,
KLHDC9, CKAP5, RABEP1, ZNF329, METTL21A, PGAP2, PAXIP1, PDIA6, PRELID3B, CAPZA1, KLHL10, SCML2, ABI2, C11orf16, DENND11, SLC46A1, EPHA10, SLC10A5, GFM1, SLC46A3, GLIDR, LRIF1, PDE4C, IDH1-AS1, PIPOX,
PYCR1, MREG, TCEAL8, WDCP, ZNF644, PPP2R2A, MYCL, ENKD1, MOAP1, PAXIP1-AS2, UBE2F, DIS3L2, LRIG2, MYBPC2, WDR43, CNPPD1, BMP6, ZNF680, TAS2R19, SLC11A1, C1orf162, C3orf38, ACOX1, RAB3A, GOLPH3L,
CHCHD7, STRIP1, TRIM24, POMT1, ZNF610, ZNF780A, YTHDF1, ATP7B, UBXN2A, ZNF33A, PATL2, ZNF670, FABP3, CYB561D1, MUC6, TMEM135, ZNF30, GEN1, RPEL1, ZNF322, SLC60A1, SARM1, ACAA2, ZNF654, ADCK2,
SLC25A36, MYSM1, SPPL3, WDFY1, LOC728613, C10orf95, KCNJ13, POLB, DHRS13, PTRHD1, IQCB1, ARFGAP2, RASA2, INTS10, HSD17B14, JPH4, USP6, CEACAM1, INSR, GNAI3, AFTPH, SMARCAL1, CASD1, TMEM45B, MGC27345,
SINHCAF, ARFIP2, SDHAP3, ZNF518A, ZNF658, CELF1, MTMR4, WDR77, RHPN1-AS1, LINC00663, OLMALINC, PPM1G, H4C3, KANK3, CCT6A2P, KDM7A, EXO5, KIAA0753, SPRY1, TMC6, FAHD2B, KCNH2, COPG2, GPSM2, MAGED1,
ABHD10, SCAI, SORT1, UBE2F-SCLY, OSBPL2, THUMPD2, CES3, ARMCX3, POT1, SIDT1, SDHAF1, REPIN1, BLOC1S5-TXNDC5, PADI2, ZNF708, ZMYND15, RBM33, SMPDL3B, TAF1B, HEATR5B, LOC100289098, SLC4A9, LOC100506114, UBA3, FN3K,
KCP, HOOK1, NHEJ1, PRPF38B, RASIP1, FAM24B-CUZD1, TSPAN33, DLG3, TXNDC5, RIMS3, WDR47, XRCC5, RPLP2, ZNF426, FAM186B, RASSF3, ZNF732, NBAS, RPL27A, ZNF461, RNF41, GPD1, STK36, NIPSNAP1, ASXL2,
SNORA41, IAH1, ZNF595, ST7-OT3, MYH3, LRRC20, GLOD4, LARGE2, ZNF506, RNF32-DT, DNAJC28, HIPK1, CRCP, B4GALT3, KRTCAP3, KBTBD4, TYW1B, ZNF142, MFSD8, AKAP5, PCMTD2, PLCD4, NEO1, TMEM266, MMACHC,
CHFR, PANK1, RNF13, CCDC88C, SLC11A2, RPL37A, AHCYL2, PIK3AP1, LSM8, GXYLT1, TMCC1, EPB41, PRPSAP1, ZBTB18, ZNF625-ZNF20, MIR106B, SLC4A5, SLC25A33, SEC22B, SLC17A5, ASIC1, MT-TA, FAM219B, LRPPRC, PAFAH1B3,
ZNF605, ZFP30, PRMT9, XPO7, LZTS2, ATP6V0E2, IPO7, NOM1, SLC26A5, NTPCR, FZD5, GMCL1, MCPH1, TNPO3, ANKRD27, NBEAL1, ZDHHC21, CDS2, NEURL4, SARS1, SACK1E, C12orf76, LINC01530, GUCY2C, ADNP,
FBXL16, MAP3K15, TARS3, UBE3C, ANKRD31, TOP1P1, CAAP1, E2F6, ZNF616, LOC100335030, ZNHIT3, NYAP1, EXOC4, ZNF587B, PTCD3, GDAP1, CAMSAP3, FAM8A1, LOC100130705, SPTLC2, TRPV1, METTL16, ITGB1BP1, THAP5, LONRF1,
PKLR, LRRC34, RBM28, ST7, SNORD103B, ATP1A3, RAB10, ATP6V1F, ENTPD3, TTC39A, ZBTB11, GPT2, DLL4, PCM1, FA2H, ACACB, HAUS6, ZBED3, AK7, ZNF417, SH2B2, ARHGAP44, FAM117A, KIDINS220, GCSHP3,
NPIPA3, ZNF7, FDFT1, LDAH, SMKR1, AP1AR, ZNF638, CNOT7, RHPN1, TMUB1, SNORA23, SVIP, TMEM52, TSEN54, FAM78A, BLOC1S5, RPIA, FASN, ZNF252P-AS1, SNX4, CEP95, DMKN, EZH2, PDRG1, ZNF678,
SLC25A23, ZNF589, ANKRD13D, ATIC, SIRT3, ZNF20, CBFA2T2, SND1, CHCHD3, ZNF252P, UQCC6, CWC22, HBP1, SREBF1, RAP1A

Gene list: BICR 10
cell line derived from oral cavity (Klijn et al., Nat. Biotechnol., 2015)
